Organism: Mus musculus
Source: miEAA, miRTarBase mature

microRNAs (11):
mmu-miR-590-3p mmu-miR-466l-5p mmu-miR-466i-5p mmu-miR-155-5p mmu-miR-1897-5p mmu-miR-466m-3p mmu-miR-466o-3p mmu-miR-669f-3p mmu-miR-743b-5p mmu-miR-466k mmu-miR-466d-5p

microRNA set: Maf
